Organism: Mus musculus
Source: Alliance of Genome Resources curated wild-type expression
Aspect: anatomical structure

Genes expressed here (27):
- Acvr1 (activin A receptor, type 1): (TS22, RNA in situ) PMID:33217406; (TS21, RNA in situ) PMID:33217406; 1 more
- Angptl1 (angiopoietin-like 1): (TS25, RT-PCR) PMID:41145595
- Bcat1 (branched chain aminotransferase 1, cytosolic): (TS25, RT-PCR) PMID:41145595
- Ccn3 (cellular communication network factor 3): (TS25, RT-PCR) PMID:41145595
- Cyp26b1 (cytochrome P450, family 26, subfamily b, polypeptide 1): (TS21, RNA in situ) PMID:25861444
- Dlk1 (delta like non-canonical Notch ligand 1): (TS25, RT-PCR) PMID:41145595
- Evx2 (even-skipped homeobox 2): (TS21, RNA in situ) PMID:7579515
- Galnt5 (polypeptide N-acetylgalactosaminyltransferase 5): (TS25, RT-PCR) PMID:41145595
- Gdf5 (growth differentiation factor 5): (TS21, RNA in situ) PMID:20034107
- Has2 (hyaluronan synthase 2): (TS25, RT-PCR) PMID:41145595
- Hoxd13 (homeobox D13): (TS21, RNA in situ) PMID:7579515
- Irx1 (Iroquois homeobox 1): (TS20, RNA in situ) PMID:20408909; (TS21, RNA in situ) PMID:20408909
- Irx2 (Iroquois homeobox 2): (TS20, RNA in situ) PMID:20408909; (TS21, RNA in situ) PMID:11472848
- Itm2a (integral membrane protein 2A): (TS25, RT-PCR) PMID:41145595
- Kcnd2 (potassium voltage-gated channel, Shal-related family, member 2): (TS23, RNA in situ) PMID:21267068
- Matn1 (matrilin 1, cartilage matrix protein): (TS23, RNA in situ) PMID:21267068
- Papss2 (3'-phosphoadenosine 5'-phosphosulfate synthase 2): (TS23, RNA in situ) PMID:21267068
- Reep3 (receptor accessory protein 3): (TS23, RNA in situ) PMID:21267068
- Rian (RNA imprinted and accumulated in nucleus): (TS25, RT-PCR) PMID:41145595
- Robo1 (roundabout guidance receptor 1): (TS22, RNA in situ) PMID:11472852; (TS23, RNA in situ) PMID:11472852
- Robo2 (roundabout guidance receptor 2): (TS22, RNA in situ) PMID:11472852; (TS23, RNA in situ) PMID:11472852
- Sall1 (spalt like transcription factor 1): (TS21, RNA in situ) PMID:11231076
- Six1 (sine oculis-related homeobox 1): (TS23, RNA in situ) PMID:21267068
- Sox9 (SRY (sex determining region Y)-box 9): (TS20, RNA in situ) PMID:26685160
- Ssc5d (scavenger receptor cysteine rich family, 5 domains): (TS25, RT-PCR) PMID:41145595
- Stxbp6 (syntaxin binding protein 6 (amisyn)): (TS23, RNA in situ) PMID:21267068
- Tmem97 (transmembrane protein 97): (TS23, RNA in situ) PMID:21267068

Further genes annotated to more specific terms (199):
Tle2 Rarg Adamts15 Esx1 Hs6st2 Zim1 Ntm P4ha3 Slc26a2 Col4a6 Camkv Fry Wwp2 Pdk1 Slc35e3 Sema6a Nr2f2 Stard3nl Runx2 Bmp3 Eln Pdzrn4 Fat3 Ncmap Trmt10c
Dbx2 Col10a1 Olfml2b Mir292 Atosa Tcp11l2 Adam12 Mycl Hsd17b4 Gpc4 Smoc1 Sorbs2 Fmod Col8a1 Extl1 Zc3h7a Scrg1 Zc3h18 Cngb1 Sema3d Cthrc1 Ihh Zfp469 Bmp5 Serinc5
Thsd4 Emx2 Fkbp9 Chrd Cnmd Rab28 Hes1 Col27a1 Gli1 Smagp Lurap1l Trps1 Pcdh11x Cytl1 Mir140 Eme1 Jdp2 Foxc1 Tnc Egfr Rhpn1 Thbd Hmga2 Runx3 Gli3
Gstt3 Fibin Slc38a2 Abtb2 Mir34b Tnmd Tcf7l2 Zfhx3 Epha7 Rimklb Por Supt16 Mllt3 Spats2l Wnk4 Grin3a Nrk Enpp2 Col2a1 Efnb1 Mn1 Slc27a1 Prickle1 Ism1 Clcn2
Mtss2 Loxl3 Serpine2 Pth1r Pde8b Plcg2 Fbln2 Foxp4 Rab11fip4 Phf14 Itgb8 Col9a2 Sox4 Utrn Pou3f3 Scx Tns2 Runx1 Paral1 Col19a1 Hs3st1 Chad Fzd9 Grin2a Haus4
Foxp1 Plcd1 Cdh2 Pamr1 Hs3st3a1 Matn3 Tox Stat3 Foxc2 Ccn2 Col9a3 Fgfrl1 Irs2 Creb5 Uhrf1 Zscan26 Rara Ppargc1a Disp1 Hand2 Asb4 Htra1 Slc29a1 Gale Flnb
Podn Foxq1 Rasl11b Foxf2 Bcl9l Nedd9 Btbd3 Bnip3 Hip1r Osr1 Acot6 Prrx1 Slc44a1 Erg Kcnmb4 Pcsk6 Tns3 Mmp8 Tgfbi Nans Ptch1 Sox8 Kcnmb1 Chst15 Crispld1
Unc5a Col9a1 Cmtm5 Meox2 Sned1 Foxp2 Hoxa13 Daam2 H2-T22 Mia Mef2c Mrps18c Ier5l Pabir2 Gm5648 Thsd7a Nog Jun Itga11 Cspg4 Dkk3 Man1a Sdc4 Col15a1

Structure: hindlimb digit 1
Identifier: EMAPA:17460
Parent terms: is a hindlimb digit; is a limb digit 1
Child terms with annotated genes: hindlimb digit 1 mesenchyme (52); hindlimb digit 1 skin (5); hindlimb digit 1 metatarsal (84); hindlimb digit 1 phalanx (117); hindlimb digit 1 interphalangeal joint (1)
